Organism: Schizosaccharomyces pombe
Source: PomBase single-locus phenotype annotations

Genes whose perturbation gives this phenotype (3):
- spt5 (DSIF transcription elongation factor complex subunit Spt5): spt5delta-CTR (partial_amino_acid_deletion, Not assayed or wild type, Chromatin immunoprecipitation experiment) PMID:28366642
- cdc25 (protein tyrosine phosphatase Cdc25): cdc25-22 (amino_acid_mutation, Not assayed or wild type, Chromatin immunoprecipitation experiment) PMID:32059768
- wee1 (protein kinase Wee1): wee1-50 (amino_acid_mutation, Not assayed or wild type, Chromatin immunoprecipitation experiment) PMID:32059768

Further genes annotated to more specific terms (2):
- atf1 (Atf-CREB family transcription factor Atf1)
- exg1 (cell wall glucan 1,6-beta-glucosidase Exg1)

Phenotype: normal protein distribution along RNA polymerase II-transcribed genes
A cell phenotype observed in the vegetative growth phase of the life cycle in which the distribution of a protein localized to chromatin along the length of genes that can be transcribed by RNA polymerase II is normal (i.e. indistinguishable from wild type).
Identifier: FYPO:0006021
Synonyms: normal protein distribution across RNA polymerase II-transcribed genes; normal protein distribution along RNA polymerase II-regulated genes; normal protein distribution along RNA polymerase II-transcribed genes during vegetative growth; normal protein distribution in chromatin along RNA polymerase II-transcribed genes; normal protein localization to chromatin along RNA polymerase II-transcribed genes
Parent terms: is a normal protein localization to chromatin at RNA polymerase II-transcribed genes during vegetative growth
Child terms with annotated genes: normal protein distribution along RNA polymerase II-transcribed genes during cellular response to oxidative stress (1); normal protein distribution along RNA polymerase II-transcribed genes during mitotic metaphase (1)
